Organism: Homo sapiens
Source: ChEA3 tissue library, hematopoietic
Content: genes co-expressed with the factor in samples of this tissue

Co-expressed genes (300):
KIR3DP1, HMGN1P7, GU182343.5, RP11-569D9.5, LIM2, AK5, IFNG, TRDJ2, RP11-48O20.5, KIR2DS2, RP11-6L6.2, NCR3, OR6C6, IGSF10, CUL4AP1, FCRL6, RP11-15H20.2, KIR2DS3, RP11-312P21.2, RP11-160C18.2, PROKR1, KCTD9P1, TRBV10-2, REG4, YIPF6,
NKG7, AADACL2, TRPC6, REM2, RP11-1365D11.1, C1DP4, RP11-643A5.1, KRT18P1, AC062016.3, PTPRH, RPS26P24, TRBJ1-5, MLKL, PSMD10P1, RP1-20N2.7, SERPINA6, TINAG, SULT1C2P2, RP11-510I21.1, RPSAP65, OR7E29P, CDK18, OR10A3, RAC1P7, KLF17P2,
OR10AE1P, CTC-232P5.4, E2F6P3, CIB4, PPBPP1, RP11-535N6.2, RAE1, TRIM60P16, LIAS, BBS10, GMPPB, ANKRD29, CTC-308K20.3, SLC25A36, SPARCL1, RP3-522J7.5, RP11-288H12.3, GOLGA8K, MTND2P11, OR4K11P, SNRPGP7, PGAM4P2, OR5F2P, HSPE1P9, ANKRD54,
ANKRD53, ELK2BP, RP11-142I2.1, RBMS3, AKTIP, YOD1, RRP8, UTY, RNF186, ZNF597, ZNF18, RAB11FIP5, RP13-36G14.3, RP11-15J10.1, WDR48, KRT8P12, RP3-453I5.2, RPL23AP29, RP11-420O16.2, SLITRK5, LA16C-60G3.5, LRRC43, RP11-548H18.2, LDHAP2, OR5K1,
CTC-412M14.5, GSTT4, RP1-261G23.4, DBT, MTND5P21, OR10G9, DCTN4, PIRT, RP11-341B24.3, MARCHF6, PSMC1P9, SP140, ZNF863P, AGGF1P3, PPT2-EGFL8, ZNF624, RP11-340I6.5, SLC25A35, RP11-287D1.3, ACTR1A, THOC5, NCAPGP2, GS1-124K5.7, POM121L6P, KIR3DS1,
COQ4, RP11-478C6.6, PHF20L1, RP11-589M4.2, CCDC54, DUSP19, CASZ1, RP11-476C8.2, RP11-1174L13.2, MRC1, RNF222, FTLP15, ZNF750, SLC9A3P3, USP47, COX10, AL355480.4, SFR1P1, NID2, B3GALNT1, RP11-106J23.1, RP11-1396O13.1, RP1-50A13.1, RP4-620F22.3, KCNK4,
PDZD11, RP11-572F4.1, AC009022.1, DUSP26, NCKAP5L, EIF1P7, PSMC1P4, MRPL55, HSPH1, RP5-905H7.10, SRSF4, OR7E37P, LRRC37A9P, CRNKL1, HMGB3P5, HAVCR2, OR2AQ1P, TUBGCP2, MRPL44, RABGEF1, USP27X, RHPN2, RP11-382J24.2, SNRPGP1, MOK,
NBPF2P, CLDN16, GEMIN8P4, PPP5D1P, HMGN2P28, MINDY2, CHIAP2, CCDC198, GAPDHP45, PCDHGA8, RP1-288M22.1, RP11-360D2.2, ZNF254, SLC25A1P5, REXO1L12P, HS3ST2, RNF168, CRYBG2, ERCC6, MLH1, SLC39A10, RPL34P1, ZNF17, ARID3C, DDX3Y,
RP1-315G1.1, RNF207, CTNNA1, KB-1562D12.2, AFF4, RAB29, ERBIN, TRAF3IP3, KIR3DL3, CFL1P3, CTC-339O9.2, H3P36, CCDC66, NOAZFP, GMCL1, OR52U1P, AC016582.2, RP11-390P2.2, TKFC, XXBAC-BCX105D18.9, ATP6V0D2, MRPS36P1, CTAGE13P, SLC35B1, SYNE2,
RPL10P14, STX2, NAPB, TLE1P1, CIMAP2, KCNJ16, LRRC39, GDI2P1, EIF5AP2, PEX1, LATS1, HACD1, PPP2R5E, RP11-712B9.6, GSTM2, CCNT1, RP11-134E15.2, PRSS27, RP11-449H3.3, DDHD1, ZNF823, ZNF547, CNEP1R1, RPL6P25, TSPAN14,
CCDC180, LL0XNC01-221F2.2, MFSD8, BAG1, AP3M2, NLRP12, UPP1, PAGE4, CRLS1, TRAPPC6B, SV2C, LIPC, ZNF726, PLA2G10, RP11-206L10.8, ASAP3, SLC30A5, AC004953.1, ZNF790, CTRL, RAB26, CEBPG, CTRC, RP11-99A14.1, ARSB,
ERICH3, ZNF274, DPF1, PPIAP1, RP11-342F17.2, WDR47, ASXL1, SUDS3P1, VIRMA, PDZK1, RGS1, G6PC1, NEK9, MZT2A, USP17L23, TPK1, DNAJC19P5, EPC1, NIPA2P5, DYRK4, RP11-23E10.4, USP7, SLC22A4, APPBP2, PKMP2

Transcription factor: KCMF1 (potassium channel modulatory factor 1)
